GO term: dihydrofolate reductase activity
Species: Macaca mulatta
Database: Gene Ontology annotations
Description: Catalysis of the reaction: 5,6,7,8-tetrahydrofolate + NADP+ = 7,8-dihydrofolate + NADPH + H+.
Identifier: GO:0004146
Synonyms: dihydrofolate reduction
Parent terms: is a oxidoreductase activity, acting on the CH-NH group of donors, NAD or NADP as acceptor
Aspect: molecular function
Evidence codes: IBA biological aspect of ancestor; IEA electronic annotation

Genes annotated directly (3):
- DHFR (dihydrofolate reductase): enables, IEA; IBA
- DHFR2 (dihydrofolate reductase 2): enables, IEA
- F6SNN4: enables, IBA; IEA
